orbicularis oculi muscle hypoplasia
Mus musculus, Mouse Genome Informatics, Mammalian Phenotype annotations of single-gene genotypes

decrease in the number of normal cells in normal arrangement in the orbicularis oculi muscle, typically resulting in decreased size

Identifier: MP:0030175
Synonyms: hypoplastic orbicularis oculi muscle; orbicularis oculi hypoplasia
Parent terms: is a abnormal orbicularis oculi muscle morphology; is a facial muscle hypoplasia

Genes whose perturbation gives this phenotype (1):
- Tgfa (transforming growth factor alpha): Tgfa<tm1Unc>/Tgfa<tm1Unc> PMID:8477445
